GO term: inositol-1,3,4,5,6-pentakisphosphate 2-kinase activity
Species: Homo sapiens
Database: Gene Ontology annotations
Description: Catalysis of the reaction: 1D-myo-inositol 1,3,4,5,6-pentakisphosphate + ATP = 1D-myo-inositol hexakisphosphate + ADP + H+.
Identifier: GO:0035299
Synonyms: inositol pentakisphosphate 2-kinase activity
Parent terms: is a inositol pentakisphosphate kinase activity
Aspect: molecular function
Evidence codes: IBA biological aspect of ancestor; IDA direct assay; IEA electronic annotation; TAS traceable author statement

Genes annotated directly (1):
- IPPK (inositol-pentakisphosphate 2-kinase): enables, IDA PMID:12084730; TAS; IEA; IBA
